Organism: Mus musculus
Source: miEAA, miRPathDB GO Biological process mature

microRNAs (1):
mmu-miR-16-5p

microRNA set: regulation of autophagy
